# Delta-1-pyrroline-5-carboxylate dehydrogenase deficiency

Organism: Homo sapiens
Source: Enrichr library Rare Diseases AutoRIF ARCHS4 Predictions
Set type: genes associated with a disease
Resource: https://amp.pharm.mssm.edu/geneshot/

Genes (200):
DPYS, RP4-608O15.3, ADH4, SLC38A3, BHMT2, AFM, APOA5, C5, CYP2C9, BAAT, PCYT2, CFHR5, APOM, SAA4, A2M, HPR, PCK1, HPN, PC, C4BPA, GJB1, C2orf72, F12, C3P1, ABCC2,
OTC, ORM1, MST1, HGFAC, HAO2, CYP8B1, ATRN, AKR1C4, ADH1C, GLYCTK, APOC4-APOC2, SERPINA4, PON1, AOX1, ADH6, AGXT, LRP5, FTCD, ASGR2, FCN2, SERPINA5, VTN, IGFBP1, NR1I2, ANGPTL3,
UGT2B4, FGG, SERPINA7, PLGLB2, ORMDL3, PCK2, CES1, AMBP, FGFR4, P4HB, EPHX1, APOC3, SERPINF2, FGA, C6, ASL, MST1P2, CYP2E1, ACOT12, SURF4, FGL1, APOB, TDO2, CFHR4, PRODH2,
ALB, ITIH3, CERS2, ITIH4, FGB, PLG, HRG, F13B, APOC1, LPA, POR, C9, NR1H4, TMPRSS6, F11, HPX, NOMO1, ADH1A, TAT, F5, SERPIND1, C4B, APOF, SEMA4G, ABCG5,
SLC39A14, KHK, INHBC, APOH, GNMT, F9, MTND4P20, CFB, CYP2A6, NAT2, F7, SERPINC1, GYS2, ANG, MLXIPL, CYP4A11, CFHR2, C8A, AHSG, HDLBP, NOMO2, HNF4A, GLUD1, APOC2, MTARC2,
F2, CYP4F2, GCKR, UGT1A4, ALDH4A1, ACOX2, MAT1A, ASGR1, SLC2A2, SLC22A1, ABCB11, SLCO1B1, ARG1, MGAT4B, NOP9, CPB2, CYP2C8, SERPINA1, HPD, ORM2, A1CF, ACSM5, SERPINA11, C3, SLC25A47,
RRBP1, CP, ABCB4, ABCC6, AGXT2, SLC39A7, PAH, HAO1, APCS, ENTPD5, EHHADH, AMDHD1, ITIH1, PROC, TF, RP5-966M1.6, HSD17B6, KNG1, SEC16B, ABCG8, PGLYRP2, C4B_2, ACSM2B, C8B, HGD,
SLC28A1, G6PC1, C2, CYP4A22, UGT2B10, SLC22A7, SLC27A2, CYP4F12, CYP2D6, UROC1, FMO5, LASP1, MBL2, APOA2, CYP2C18, CFI, ITIH2, UGT2B7, FABP1, UGT1A3, C4A, CFHR3, SELENOP, SEPHS2, AGT
